Organism: Drosophila melanogaster
Source: FlyEnrichr library GO Biological Process GeneRIF Predicted zscore
Set type: genes predicted for the term from their co-expression with genes already linked to it

Genes (78):
- mew (multiple edematous wings)
- Ask1 (Apoptotic signal-regulating kinase 1)
- Rok (Rho kinase)
- gukh (GUK-holder)
- ed (echinoid)
- AdamTS-A (ADAM metallopeptidase with thrombospondin type 1 motif A)
- ci (cubitus interruptus)
- pain (painless)
- ft (fat)
- Dg (Dystroglycan)
- fra (frazzled)
- mthl5 (methuselah-like 5)
- wg (wingless)
- Duox (Dual oxidase)
- Nrx-IV (Neurexin IV)
- tefu (telomere fusion)
- shg (shotgun)
- cher (cheerio)
- pon (partner of numb)
- Rac2 (Rac2)
- Ser (Serrate)
- Chc (Clathrin heavy chain)
- ttk (tramtrack)
- sinu (sinuous)
- Tollo (tollo)
- bowl (brother of odd with entrails limited)
- Ptp10D (Protein tyrosine phosphatase 10D)
- N (Notch)
- rod (rough deal)
- fz2 (frizzled 2)
- sd (scalloped)
- eIF4G1 (eukaryotic translation initiation factor 4G1)
- RhoGEF2 (Rho guanine nucleotide exchange factor 2)
- Wnt5 (Wnt oncogene analog 5)
- mTor (mechanistic Target of rapamycin)
- mib1 (mind bomb 1)
- Cad99C (Cadherin 99C)
- sas (stranded at second)
- kto (kohtalo)
- Kdm2 (Lysine demethylase 2)
- Act5C (Actin 5C)
- tkv (thickveins)
- DCP2 (Decapping protein 2)
- gbb (glass bottom boat)
- GlyRS (Glycyl-tRNA synthetase)
- vari (varicose)
- kug (kugelei)
- mth (methuselah)
- Inx2 (Innexin 2)
- dlp (dally-like)
- knk (knickkopf)
- uif (uninflatable)
- tud (tudor)
- Plp (Pericentrin-like protein)
- ec (echinus)
- Nrg (Neuroglian)
- robo2 (roundabout 2)
- ihog (interference hedgehog)
- rols (rolling pebbles)
- klar (klarsicht)
- 18w (18 wheeler)
- ds (dachsous)
- Rm62 (Rm62)
- Hem (HEM-protein)
- Nup98-96 (Nucleoporin 98-96kD)
- crb (crumbs)
- br (broad)
- fj (four-jointed)
- pk (prickle)
- Cirl (Calcium-independent receptor for alpha-latrotoxin)
- Fas3 (Fasciclin 3)
- mys (myospheroid)
- sano (serrano)
- sdk (sidekick)
- kkv (krotzkopf verkehrt)
- Map205 (Microtubule-associated protein 205)
- fng (fringe)
- Gli (Gliotactin)

Gene list: skeletal muscle contraction (GO:0003009)
